# ubiquitin recycling

Organism: Sus scrofa
Source: Gene Ontology annotations
Aspect: biological process
Evidence codes: IEA electronic annotation

Any process involved in the maintenance of an internal steady state of ubiquitin monomers and free ubiquitin chains at the level of the cell by recycling ubiquitin from proteasome-bound ubiquitinated intermediates.

Genes annotated directly (1):
- VPS54 (VPS54 subunit of GARP complex): involved in, IEA

Further genes annotated to more specific terms (6):
TRIM32 UBE2C TRIM6 UBE2S RNF135 UBE2K

Identifier: GO:0010992
Parent terms: is a cellular homeostasis
Child terms with annotated genes: free ubiquitin chain polymerization (6)
